Organism: Homo sapiens
Source: Enrichr library Azimuth 2023
Set type: marker genes of a cell type
Resource: https://azimuth.hubmapconsortium.org/

Genes (9):
- CCR7 (C-C motif chemokine receptor 7)
- CD8A (CD8 subunit alpha)
- CD8B (CD8 subunit beta)
- LDLRAP1 (low density lipoprotein receptor adaptor protein 1)
- LRRN3 (leucine rich repeat neuronal 3)
- NELL2 (neural EGFL like 2)
- PRKCQ-AS1 (PRKCQ antisense RNA 1)
- RCAN3 (regulator of calcineurin 3)
- RPS12 (ribosomal protein S12)

Set: Tonsil-L1-Naive CD8 T
